Gene set: Pallister-Hall syndrome
Species: Homo sapiens
Database: Enrichr library Rare Diseases AutoRIF ARCHS4 Predictions
Set type: genes associated with a disease
Resource: https://amp.pharm.mssm.edu/geneshot/

Genes (200):
ADAMTS7, ADGRL1, ADGRL2, AFDN, AGAP1, AGPAT4, ALDH7A1, ARID3B, ARVCF, AUTS2, B4GALNT4, BCL9, BOC, CACHD1, CACNG7, CBX1, CBX2, CBX5, CDH2, CDON, CECR2, CELSR2, CELSR3, CENPV, CHD4,
CHD7, CKB, CNTFR, COL26A1, COL2A1, COL4A5, COL4A6, CRB2, CSNK1E, CSRP2, CTBP2, CTD-2218G20.1, DCHS1, DPYSL3, DPYSL4, DPYSL5, DTX3, DTX4, EFS, EHMT2, ENAH, EXTL3, FADS2, FAM171A1, FAM171A2,
FBN3, FEZF2, FGFBP3, FGFR1, FGFR2, FOXG1, FRAS1, FZD2, FZD3, FZD7, GLDC, GLI2, GLI3, GPC4, GREB1L, GRIK5, HES4, HIP1, HMGB3, HNRNPA0, HNRNPA1, IGDCC3, IGF2BP1, IGF2BP2, IGF2BP3,
IGFBP2, IGLON5, IL17RD, ILF3, ISYNA1, JAM3, KDM1A, KHDRBS1, KIF1B, KIF26A, KLHL23, LHX2, LIN28A, LIN28B, LLGL1, LOC102724560, LRP2, LRP6, LRRN1, MACROH2A2, MAGED4B, MAGEF1, MARCKSL1, MDK, MEGF8,
MEIS3, MEX3A, MPDZ, MYEF2, MYH10, NASP, NEO1, NFATC4, NINL, NIPSNAP1, NKAIN1, NLGN2, NR2F1, NSD2, NT5DC2, NUCKS1, NXN, NYNRIN, OTX2, PATZ1, PCGF2, PHF21B, PHLPP1, PLCH1, PLEKHA8,
PLEKHG4B, POU2F1, POU3F3, PRR36, PRRC2B, PRTG, PSIP1, PTMS, PTOV1, PTPRD, PTPRS, QKI, RAC3, RCOR2, RGMA, RND2, SALL1, SALL2, SALL3, SBK1, SDK2, SEMA6A, SEPHS1, SFPQ, SKIDA1,
SLC7A3, SLIT2, SMARCA4, SMARCC1, SMO, SMOC1, SOX1, SOX12, SOX2, SOX21, SOX3, SP8, SRGAP3, SSBP3, STOX2, SYNGAP1, TBC1D16, TCF7L1, TEAD2, TENM3, TENM4, TET1, TLE1, TMEFF1, TMEM97,
TMEM98, TMSB15A, TNRC6A, TRIM24, TRIM71, TSPAN11, TSPAN18, TSPAN6, TTYH1, TYRO3, VANGL2, WASF3, WSCD1, ZBTB12, ZFHX4, ZFTA, ZIC1, ZIC5, ZMYM3, ZNF219, ZNF423, ZNF462, ZNF521, ZNF532, ZNF618
